# AZ521

Organism: Homo sapiens
Source: Harmonizome dataset CCLE Cell Line Gene CNV Profiles
Set type: cell line
Association: gene-cell line associations by copy number variation of gene across cell lines
Measurement: copy number variation by microarray

A immortal human stomach-derived cell line cell that has the characteristics: Human gastric cancer cell line. TKG0185 (Deposited from Tohoku Univ.). (Cell Line Ontology, CLO_0050792)

High copy number (17):
- ITPK1 (inositol-tetrakisphosphate 1-kinase)
- LINC00907 (long independently transcribed non-coding RNA 907)
- RAP1GAP2 (RAP1 GTPase activating protein 2)
- DYNC2I1 (dynein 2 intermediate chain 1)
- LINC01097 (long independently transcribed non-coding RNA 1097)
- NKX3-2 (NK3 homeobox 2)
- LINC01096 (long independently transcribed non-coding RNA 1096)
- MIR5091 (microRNA 5091)
- SERHL (serine hydrolase like (pseudogene))
- ADAMTSL3 (ADAMTS like 3)
- RAB28 (RAB28, member RAS oncogene family)
- BOD1L1 (biorientation of chromosomes in cell division 1 like 1)
- RRP7A (ribosomal RNA processing 7 homolog A)
- LINC00965 (long independently transcribed non-coding RNA 965)
- FAM66B (family with sequence similarity 66 member B)
- CAVIN2 (caveolae associated protein 2)
- TMEFF2 (transmembrane protein with EGF like and two follistatin like domains 2)

Low copy number (166):
NOTCH2NLA, IFT52, OR5P2, TIMM23, SPATA16, MIR4325, KCMF1, GGCX, MAT2A, LOC100630918, VAV3, NRAP, MYRIP, FAM20B, ANGPTL1, TEX35, MIR4424, C1orf220, CAPG, SH2D6, STAM, TGOLN2, LOC284950, VAMP8, VAMP5,
TMEM150A, RNF181, C2orf68, GNLY, SFTPB, USP39, ATOH8, CD8A, CHMP3, MIR4779, KDM3A, SNORD94, PTCD3, POLR1A, ANAPC1P1, RNF103, MIR3194, DIAPH2, LINC00457, RALGPS2, AXIN2, ELMOD3, ST3GAL5, IMMT, C1orf159,
RNF223, AGRN, RETSAT, CD8B, MRPL35, ZNF317, PIR, LINC00639, RASAL2, TCF7L1, PIR-FIGF, FAM86B1, FAR2P1, HSD17B1, NAGLU, CCR10, TUBG2, CNTNAP1, PLEKHH3, MLX, COASY, PSMC3IP, TUBG1, EZH1, MIR5010,
RETREG3, TTC34, TPTE2P1, MMEL1, NFATC2, GPR158, CAVIN1, STAT3, ATP6V0A1, PRXL2B, MIR4251, PRDM16-DT, ACTRT2, CEP112, FAM131C, STAT5A, LOC115110, LRRTM4, MIR4470, ASPH, ANKRD30BP2, ENOX1, TNFRSF14, REEP1, CSMD3,
SLC8A1, ARHGEF16, DACH2, CLCNKB, FAM90A2P, BCYRN1, CACNB2, PRR5-ARHGAP8, MAD1L1, MOXD1, LOC285074, SMIM1, GFOD3P, LINC01134, LINC01346, C1orf174, LRRC47, LOC284661, DFFB, MIR4417, PHF13, THAP3, DNAJC11, CCDC27, TAS1R1,
EYA4, CEP104, OR2L13, SEPTIN14P20, NOL9, PLEKHG5, TNFRSF25, KLHL17, HES4, PLEKHN1, PERM1, ISG15, NOC2L, SAMD11, MIR4252, HES2, ESPN, MIR4689, ZBTB48, RPL22, RNF207, GPR153, HES3, NLRP2, LOC100130417,
TP73, KLHL21, ICMT, FAM41C, CHSY3, SLF1, MSI2, KCNAB2, ELOVL6, CHD5, RALYL, TUBGCP3, ACOT7, SOX1, SPACA7, MCF2L-AS1
